Disease: Cytomegalovirus Infections
Species: Mus musculus
Database: Rat Genome Database disease ontology annotations
Description: Infection with CYTOMEGALOVIRUS, characterized by enlarged cells bearing intranuclear inclusions. Infection may be in almost any organ, but the salivary glands are the most common site in children, as are the lungs in adults.
Identifier: DOID:9006262
Synonyms: Cytomegalic Inclusion Disease; Cytomegalic Inclusion Diseases; Cytomegalovirus Infection; Inclusion Disease; Inclusion Diseases; Salivary Gland Virus Disease
Parent terms: is a Herpesviridae Infections
Child terms with annotated genes: cytomegalovirus retinitis (6); human cytomegalovirus infection (1); Alpha/Beta T-Cell Lymphopenia with Gamma/Delta T-Cell Expansion, Severe Cytomegalovirus Infection, and Autoimmunity (1)
Evidence codes: IAGP association of genotype and phenotype; IEP expression pattern; IMP mutant phenotype; ISO sequence orthology

Genes annotated directly (27):
- Ncr1 (natural cytotoxicity triggering receptor 1): IMP PMID:26371250 | disease progression, IMP PMID:28643847 | susceptibility, IAGP PMID:29440507; IMP PMID:22267813
- Il1rl1 (interleukin 1 receptor-like 1): IMP PMID:25926677
- Samhd1 (SAM domain and HD domain, 1): exacerbates, IMP PMID:31548683
- Mthfr (methylenetetrahydrofolate reductase): ISO PMID:19609317 | ameliorates, IMP PMID:19609317
- Ccl5 (C-C motif chemokine ligand 5): ISO PMID:18513272
- Vcp (valosin containing protein): ISO from CTD PMID:28494016
- Selp (selectin, platelet): IEP PMID:21457388
- Il17d (interleukin 17D): severity, IMP PMID:30209334
- Il27 (interleukin 27): IEP PMID:27926930
- Ripk3 (receptor-interacting serine-threonine kinase 3): severity, IMP PMID:29847649
- Nfkbia (nuclear factor of kappa light polypeptide gene enhancer in B cells inhibitor, alpha): susceptibility, ISO PMID:30431214
- Stat2 (signal transducer and activator of transcription 2): exacerbates, IMP PMID:29743368
- Sting1 (stimulator of interferon response cGAMP interactor 1): IMP PMID:31249303
- Il5 (interleukin 5): ISO PMID:22293286
- Vwf (Von Willebrand factor): ISO PMID:23593305
- Was (Wiskott-Aldrich syndrome): severity, IMP PMID:30981413
- Stat1 (signal transducer and activator of transcription 1): ISO from CTD PMID:16688530
- Tnf (tumor necrosis factor): IMP PMID:7815559
- Klrk1 (killer cell lectin-like receptor subfamily K, member 1): IMP PMID:19631564; IMP PMID:28760883 | severity, ISO PMID:25861030
- Cd1d1 (CD1d1 antigen): exacerbates, IMP PMID:17379092
- Ccl3 (C-C motif chemokine ligand 3): ISO PMID:10353879
- Pdcd1 (programmed cell death 1): susceptibility, ISO PMID:19581275
- Cxcl10 (C-X-C motif chemokine ligand 10): ISO PMID:23593305
- H2-M3 (histocompatibility 2, M region locus 3): susceptibility, ISO PMID:19624485
- Mbl2 (mannose-binding lectin (protein C) 2): ISO PMID:20712489 | severity, ISO PMID:19715891
- Ace (angiotensin I converting enzyme): ISO PMID:29752343
- Ccl21a (C-C motif chemokine ligand 21 (serine)): ISO PMID:23593305

Further genes annotated to more specific terms (6):
Tnfrsf1a Ren1 Rag1 H2-M2 Il10 H2-Q4
